Organism: Homo sapiens
Source: DisGeNET, all sources
Class: Neoplastic Process

Score below 0.1, mostly text-mined (8):
KRAS, BAG1, BCL2, EGFR, ERBB3, MRC1, MTAP, RBM3

Disease: periampullary adenocarcinoma
UMLS: C1335377
